PMC3305585-1477-5956-10-11-S2.XLS-Up-Down regulated-UNIQUE GENES
Homo sapiens, Enrichr library Rummagene signatures

Study: PMC3305585
Set type: gene sets mined from supplementary tables of open-access papers
Resource: https://rummagene.com/

Labelled up (64):
- ACTB (actin beta)
- ACTN4 (actinin alpha 4)
- ACTRT1 (actin related protein T1)
- ADSL (adenylosuccinate lyase)
- ALCAM (activated leukocyte cell adhesion molecule)
- ALDH2 (aldehyde dehydrogenase 2 family member)
- ANXA5 (annexin A5)
- ANXA8 (annexin A8)
- ANXA8L1 (annexin A8 like 1)
- BCAR3 (BCAR3 adaptor protein, NSP family member)
- BID (BH3 interacting domain death agonist)
- CAPZB (capping actin protein of muscle Z-line subunit beta)
- CDKN2A (cyclin dependent kinase inhibitor 2A)
- CSK (C-terminal Src kinase)
- DPYSL4 (dihydropyrimidinase like 4)
- EEF1G (eukaryotic translation elongation factor 1 gamma)
- EIF2B3 (eukaryotic translation initiation factor 2B subunit gamma)
- FSTL1 (follistatin like 1)
- GNA14 (G protein subunit alpha 14)
- GSTP1 (glutathione S-transferase pi 1)
- HIBADH (3-hydroxyisobutyrate dehydrogenase)
- HORMAD1 (HORMA domain containing 1)
- HSPA1L (heat shock protein family A (Hsp70) member 1 like)
- HSPA5 (heat shock protein family A (Hsp70) member 5)
- HSPA9 (heat shock protein family A (Hsp70) member 9)
- HSPB1 (heat shock protein family B (small) member 1)
- HSPD1 (heat shock protein family D (Hsp60) member 1)
- IFT74 (intraflagellar transport 74)
- IGBP1 (immunoglobulin binding protein 1)
- IGBP1C (IGBP1 family member C)
- LRPPRC (leucine rich pentatricopeptide repeat containing)
- LYN (LYN proto-oncogene, Src family tyrosine kinase)
- MCF2L (MCF.2 cell line derived transforming sequence like)
- NDE1 (nudE neurodevelopment protein 1)
- P4HB (prolyl 4-hydroxylase subunit beta)
- PCYT1B (phosphate cytidylyltransferase 1B, choline)
- PDE4D (phosphodiesterase 4D)
- PHB1 (prohibitin 1)
- PIH1D1 (PIH1 domain containing 1)
- PMM2 (phosphomannomutase 2)
- POLR3E (RNA polymerase III subunit E)
- PPFIBP1 (PPFIB scaffold protein 1)
- PPM1B (protein phosphatase, Mg2+/Mn2+ dependent 1B)
- PRDX2 (peroxiredoxin 2)
- PRPSAP2 (phosphoribosyl pyrophosphate synthetase associated protein 2)
- PSMB1 (proteasome 20S subunit beta 1)
- PSMC2 (proteasome 26S subunit, ATPase 2)
- PSMC4 (proteasome 26S subunit, ATPase 4)
- PSME1 (proteasome activator subunit 1)
- PTER (phosphotriesterase related)
- RAB27B (RAB27B, member RAS oncogene family)
- RAB37 (RAB37, member RAS oncogene family)
- RAB3A (RAB3A, member RAS oncogene family)
- RGN (regucalcin)
- RNASE11 (ribonuclease A family member 11 (inactive))
- RNPEPL1 (arginyl aminopeptidase like 1)
- RRAS2 (RAS related 2)
- SACM1L (SAC1 like phosphatidylinositide phosphatase)
- SERPINB5 (serpin family B member 5)
- SRSF9 (serine and arginine rich splicing factor 9)
- TBCC (tubulin folding cofactor C)
- TPRG1 (tumor protein p63 regulated 1)
- YWHAE (tyrosine 3-monooxygenase/tryptophan 5-monooxygenase activation protein epsilon)
- YWHAQ (tyrosine 3-monooxygenase/tryptophan 5-monooxygenase activation protein theta)
